hypertrophic cardiomyopathy 11
Drosophila melanogaster, Alliance of Genome Resources disease annotations

A familial hypertrophic cardiomyopathy that has material basis in heterozygous mutation in the ACTC1 gene on chromosome 15q14.

Identifier: DOID:0110317
Synonyms: cardiomyopathy familial hypertrophic 11; CMH11
Parent terms: is a familial hypertrophic cardiomyopathy

Associated genes (2):
- Act57B (Actin 57B): implicated, CEA (P{UAS-Act57B.A331P}unspecified) PMID:39981516; CEA (P{UAS-Act57B.M306L.GFP}unspecified) PMID:32415060; CEA (P{UAS-Act57B.M306L}unspecified) PMID:32415060
- Act88F (Actin 88F): implicated, CEA (Act88F<6>|P{Act88F.A331P}unspecified) PMID:39981516; CEA (Act88F<6>) PMID:39981516
